pregnancy
Homo sapiens, Harmonizome dataset Phosphosite Textmining Biological Term Annotations

Set type: biological term
Association: protein-biological term associations by occurrence of biological term in abstracts of publications describing phosphosite on protein
Measurement: association by text-mining

Genes (74):
H3-3B, CEACAM1, ATM, JAK2, MAOA, CRHR1, ETS2, FGFR1, TP53, GRIN2B, PRKAA1, GCM1, PPP1R14A, DCC, DUSP29, NEFL, H2AX, AHSG, STAT5A, VIM, ESR1, IRS1, ABL1, FLNA, CCND1,
MYL12B, CEBPB, PPP1R1B, STAT1, GSK3B, YAP1, CCNE1, STAT5B, MAPK1, CTNNB1, STAT2, CDH5, IGFBP1, EIF4EBP1, SLC12A5, RPS6, CREB1, AKT1, CDC25B, NEUROG2, CDK1, MDM2, PPP1R12A, TRPV1, DIXDC1,
STAT3, CGA, MAPK3, INSR, MEF2A, CALD1, STK11, POLR2A, RPS6KB1, SRC, PTK2B, EIF2S1, PTPN5, GJA1, L1CAM, PTK2, RRAS, CRK, CNN3, CSF1R, MEF2D, GSK3A, HTT, NR3C1
